Gene set: Lung Hemorrhage MP:0001182
Species: Mus musculus
Database: Enrichr library MGI Mammalian Phenotype Level 4 2024
Set type: genes associated with a phenotype
Resource: http://www.informatics.jax.org/

Genes (38):
- Abca1 (ATP-binding cassette, sub-family A member 1)
- Ace2 (angiotensin converting enzyme 2)
- Adm (adrenomedullin)
- Aggf1 (angiogenic factor with G patch and FHA domains 1)
- Alpl (alkaline phosphatase, liver/bone/kidney)
- Col1a1 (collagen, type I, alpha 1)
- Dpp4 (dipeptidylpeptidase 4)
- Erg (ETS transcription factor)
- Fbn1 (fibrillin 1)
- Foxf1 (forkhead box F1)
- Git1 (GIT ArfGAP 1)
- Gpr4 (G protein-coupled receptor 4)
- Grin1 (glutamate receptor, ionotropic, NMDA1 (zeta 1))
- Heg1 (heart development protein with EGF-like domains 1)
- Hopx (HOP homeobox)
- Hspg2 (perlecan (heparan sulfate proteoglycan 2))
- Inpp5d (inositol polyphosphate-5-phosphatase D)
- Lmf1 (lipase maturation factor 1)
- Lpar4 (lysophosphatidic acid receptor 4)
- Lpcat1 (lysophosphatidylcholine acyltransferase 1)
- Lyz1 (lysozyme 1)
- Mmp10 (matrix metallopeptidase 10)
- Mmut (methylmalonyl-Coenzyme A mutase)
- Mrtfb (myocardin related transcription factor B)
- Nfe2l2 (nuclear factor, erythroid derived 2, like 2)
- Nos3 (nitric oxide synthase 3, endothelial cell)
- Ntrk3 (neurotrophic tyrosine kinase, receptor, type 3)
- Pdgfa (platelet derived growth factor, alpha)
- Prdx6 (peroxiredoxin 6)
- Psen2 (presenilin 2)
- Ptger4 (prostaglandin E receptor 4 (subtype EP4))
- Rspo2 (R-spondin 2)
- Serpine1 (serine (or cysteine) peptidase inhibitor, clade E, member 1)
- Slit3 (slit guidance ligand 3)
- Tgfb3 (transforming growth factor, beta 3)
- Ticam1 (TIR domain containing adaptor molecule 1)
- Timp1 (tissue inhibitor of metalloproteinase 1)
- Wnt7b (WNT family member 7B)
